MP_LETHALITY_INCOMPLETE_PENETRANCE
Mus musculus, MSigDB 2026.2.Mm, Mammalian Phenotype Ontology

the appearance of lower than Mendelian ratios of offspring of a given genotype due to death of some, but not all of the organisms

Exact source: MP:0010831

Members (265):
Abcb6, Abcc9, Abl1, Ace, Ache, Ackr3, Adam17, Adamts10, Aebp1, Agpat2, Akap9, Alkbh1, Apaf1, Apela, Arid3a, Arv1, Asap1, Ash1l, Atf5, Atm, Avil, B3gnt5, Baiap2, Bmp2, Bmyc,
Brca1, Brca2, Cacna1a, Cacna2d2, Camk2a, Cap2, Cby1, Ccn3, Cftr, Chd2, Clcn7, Clic4, Clmp, Clptm1l, Clta, Cnr1, Cntnap1, Coil, Col4a3, Col5a2, Col7a1, Colq, Cpeb4, Creb1, Creb3,
Crim1, Cyp11a1, Daam1, Dab1, Dact1, Dcun1d1, Ddr2, Ddx3x, Derl2, Dnd1, Dnm3os, Drc1, Drg2, Dzip1l, Ebp, Edn2, Egln3, Ehmt1, Eif3c, Elavl2, Elp1, Epas1, Esrrg, F2, F2r,
Fancl, Far1, Fbxw8, Fgfr3, Flnb, Foxb1, Fut8, Gabra2, Gap43, Gapdh, Gata1, Gata2, Gba1, Gcm2, Gdf3, Ggnbp2, Gimap5, Git1, Gldc, Glg1, Gmnc, Gnao1, Gnas, Gnptab, Gpi1,
Grhl2, Grid2, Grin2d, Grn, Gt(ROSA)26Sor, H3f3b, Hand1, Hdac2, Herc1, Hes7, Hgsnat, Hoxb4, Hoxc13, Hs6st1, Hyal2, Id2, Idua, Ifih1, Ift80, Igf1, Igf2bp1, Igf2r, Inpp5a, Itsn1, Jag1,
Kat14, Kcmf1, Kcnj8, Kdm3b, Kit, Kitl, Klf3, Krt14, Lfng, Lgr4, Lhx3, Lman1, Lmna, Lncpint, Lpin1, Lrrc4b, Lztr1, Magoh, Masp1, Mboat7, Mcidas, Mcph1, Meg3, Meox2, Mettl23,
Mitf, Mmut, Mns1, Msh2, Mta2, Myh10, Myl1, Myo10, Nags, Ndn, Ndrg2, Nfatc3, Nfe2, Nlrp3, Nono, Nos1, Nos2, Nos3, Npc1, Npr2, Nr3c1, Nsun2, Ntan1, Ntf3, Orai1,
Padi4, Pclo, Pde4dip, Pdlim5, Peli1, Percc1, Pex1, Pgam5, Pgap1, Pip5k1a, Plaa, Plagl1, Plvap, Pmp22, Pou1f1, Ppargc1b, Ppm1l, Ppp5c, Prmt3, Prox1, Prss8, Ptger4, Ptgs2, Ptk2, Ptpn11,
Qdpr, Rab7, Rai1, Ranbp9, Rarg, Rbm47, Reln, Rem2, Rhobtb3, Rigi, Rock1, Rock2, Rsph9, Rtl1, Ryr2, Sav1, Scn4a, Selenop, Sema3a, Serpina10, Sgta, Shank3, Sirt1, Slc33a1, Slc4a1,
Slc6a3, Slc6a5, Slco3a1, Slitrk1, Smarca4, Smpd3, Snx10, Sod1, Sp6, Spns2, Srebf1, Srrm4, Stxbp5, Supv3l1, Syne1, Synj1, Szt2, Tal1, Tbc1d4, Tent5a, Tlx2, Tmco1, Tnfaip8l2, Tnnt2, Tomm5,
Traf6, Trim21, Trp53, Tsix, Tyr, Uox, Vegfa, Wdr11, Wwox, Zc3hc1, Zc4h2, Zcchc8, Zfp36l3, Zfp42, Zmpste24
